Organism: Mus musculus
Source: Mouse Genome Informatics, Mammalian Phenotype annotations of single-gene genotypes

Genes whose perturbation gives this phenotype (15):
- Aldh2 (aldehyde dehydrogenase 2, mitochondrial): Aldh2<Gt(OST7285)Lex>/Aldh2<Gt(OST7285)Lex> PMID:17010132
- Cacna1b (calcium channel, voltage-dependent, N type, alpha 1B subunit): Cacna1b<tm1Hssh>/Cacna1b<tm1Hssh> PMID:15525770
- Ccl2 (C-C motif chemokine ligand 2): Ccl2<tm1Rol>/Ccl2<tm1Rol> PMID:16105698
- Ccl3 (C-C motif chemokine ligand 3): Ccl3<tm1Unc>/Ccl3<tm1Unc> PMID:16105698
- Ccr2 (C-C motif chemokine receptor 2): Ccr2<tm1Mae>/Ccr2<tm1Mae> PMID:16105698
- Drd2 (dopamine receptor D2): Drd2<tm1Low>/Drd2<tm1Low> PMID:10196569
- Drd3 (dopamine receptor D3): Drd3<tm1Dac>/Drd3<tm1Dac> PMID:11988344
- Gm41261 (predicted gene, 41261): Gm41261<em1Geh>/Gm41261<em1Geh> PMID:38373108
- Gnas (GNAS complex locus): Gnas<tm1Gwa>/Gnas<+> PMID:11438605
- Gria3 (glutamate receptor, ionotropic, AMPA3 (alpha 3)): Gria3<tm1.1Rsp>/Y PMID:16436610
- Grin1 (glutamate receptor, ionotropic, NMDA1 (zeta 1)): Grin1<tm1Jjwd>/Grin1<+> PMID:24244696
- Grm5 (glutamate receptor, metabotropic 5): Grm5<tm1.1Kksz>/Grm5<tm1.1Kksz> PMID:19587272
- Mpdz (multiple PDZ domain crumbs cell polarity complex component): Mpdz<Gt(XG734)Byg>/Mpdz<+> PMID:24118405
- Slc18a2 (solute carrier family 18 (vesicular monoamine), member 2): Slc18a2<tm1Mca>/Slc18a2<+> PMID:17307644
- tmgc55: tmgc55/tmgc55

Phenotype: decreased alcohol consumption
less than normal consumption of alcohol
Identifier: MP:0003546
Synonyms: reduced alcohol consumption
Parent terms: is a abnormal alcohol consumption; is a decreased fluid intake
